Organism: Mus musculus (genes given as human orthologs)
Source: Harmonizome dataset MPO Gene-Phenotype Associations
Set type: phenotype
Association: gene-phenotype associations from phenotyping studies of knockout mice
Measurement: association by various assays depending on phenotype

Genes (19):
AR, ATF4, BRD4, CFTR, CYP11A1, DACT1, EMX2, HOXA10, HOXA11, HOXA13, INSL3, LAMC1, LHCGR, NHLH2, P2RX1, PAX2, PORCN, RET, WNT9B

Gene set: abnormal vas deferens morphology
A structural anomaly of the secretory duct of the testicle that carries spermatozoa from the epididymis to the prostatic urethra where it terminates to form ejaculatory duct. (Human Phenotype Ontology, HP_0012872)
Link: http://www.informatics.jax.org/searches/Phat.cgi?id=MP:0002769
